Set: REST_myocyte_mm9_1 (part 2 of 2)
Species: Mus musculus (genes given as human orthologs)
Database: Harmonizome dataset ENCODE Transcription Factor Binding Site Profiles
Set type: transcription factor binding site profile
Association: gene-transcription factor binding site profile associations by binding of transcription factor near transcription start site of gene in cell line
Measurement: transcription factor DNA-binding by ChIP-seq

Genes, continued:
SNTG1, ZNF704, TSLIG1, SRSF4, DELE1, CDK11B, TBCEL, PAF1, PAQR4, STK25, MORN2, SPARC, ISLR, GPN3, RWDD1, HSPB6, MCM3AP, N4BP1, FOXO1, IRAK2, GALNT6, GNPTG, ZNF706, SNORA52, HMGB3,
PSAT1, RNF187, C2CD3, SCRT2, TTC9B, MINPP1, MAP2K5, UVSSA, DDX11, THBS1, SNRPD2, ASNS, ALG2, GATC, QRICH1, ACTR3B, SNORD58B, CENPK, POLR3G, MAPK14, FIGNL1, KALRN, CAVIN3, TK2, PPP1CB,
HSPH1, LMBRD2, MCM9, EDEM2, MIR671, TCTA, ADPRH, HOXC11, C10orf88, KDM5C, GRPEL1, RCOR2, MTHFSD, CELSR2, ASNSD1, VPS50, RMND1, TMEM65, COA5, CDK13, SEC16B, CERT1, GLB1, GPT2, HOATZ,
RREB1, LRIT2, DDX51, COL4A1, XPO1, HSP90AA1, KRT78, MIMS1, PIGK, ANKRD17, SFI1, LRRC8B, PITPNA, CCPG1, TPH2, ZKSCAN7, DRG1, MAT2A, ARL6, DUSP2, COQ5, PLPP1, ATP5F1B, FKTN, HSP90AB1,
SCARB2, HNRNPUL1, CNOT8, MIR711, PCID2, DHX57, GRB2, LOX, KIF24, SETD7, IRF1, LRRC17, SMN1, SGSM2, DEFB129, TAF5, PDPK1, LAMC1, SEC61A1, ABHD13, CUL2, ORC1, CHMP5, C19orf47, MYO1C,
RFWD3, CREG2, TOP2B, ARHGAP35, ERLEC1, XTBD1, USP9X, GNB1L, ZGPAT, FHOD1, HAX1, TAMM41, VPS16, MIR34C, LRWD1, SPPL2B, TMEM270, NEDD4, VAPB, TMEM14C, CHSY1, ARF3, IDH3A, PPA1, ELL2,
TLE1, BOLA3, CRIP1, ATP6V1B2, EI24, FBXO28, POLK, WASHC5, GPS1, TMCC2, TM9SF1, SSNA1, IL2, ADNP2, ACBD3, UCHL5, RPS26, CCDC93, MIR26B, LONP2, NEFM, SSMEM1, MATR3, FBXO45, BAMBI,
NFKBIA, SLK, BRSK2, AMER3, CPT2, STMN1, HSPA4L, KCNQ2, SRD5A1, SPECC1, DIRAS2, LIN37, PIM1, GLUL, LMNA, HYCC1, EEF1AKMT2, SNORD32A, TMEM209, GCLC, GGCX, SEC63, ASCC1, IL17RD, AACS,
UCK1, MIF, ENOPH1, YBX1, TPGS2, CHUK, EIF3J, AAMDC, MIR345, ANKMY2, PGGT1B, TUSC2, SMAD7, PIP4P2, TXLNG, ANKRD10, MRPS23, EIF4EBP2, SAYSD1, MIR33A, RNH1, GPR19, PLGRKT, OARD1, COX20,
TIMM50, FAM204A, CHMP2A, TSPYL4, LTBP4, TPMT, TSTD3P, DAP3, FAF2, ATP7B, ZNF175, GFRA4, MED22, VASH2, TECPR1, PTP4A2, RIN3, TIAM2, NELFB, LRRC27, PIGH, TOMM7, ST13, SRGAP2, KIF19,
MRPS15, FAU, SNCB, GPSM1, HSPA9, KPNA2, ASF1A, RAP2B, RAD23A, ADAT3, B3GNT1, OXSM, XBP1, MKS1, RSF1, SNORA44, TRAP1, SYNM, TRIM27, EIF3B, PLCD3, MEN1, CYP1B1, MAP2K1, COXFA4,
SLC30A6, IFT27, CHKA, ZC3H6, ZNF697, EID1, PICK1, ARFGEF2, CHD1, HMOX2, PDIA5, HSD17B12, CHEK2, EMC1, RPS24, RABL2A, RERE, SSBP4, CST3, ZNF12, TMEM97, REXO2, STIP1, TLE5, BLTP3B,
SFXN1, TFIP11, PPT1, LRRC14, CIMAP1B, ZBTB12, OLA1, TREX1, INKA2, ANKRD28, ZNF703, PRP4K, EPM2AIP1, HMGA2, ZHX1, MAP2K3, DCBLD2, FAM3A, YPEL4, COL5A3, PIERCE1, SNRPA1, SIN3A, TSSK6, PDK4,
G3BP1, E2F4, GTF2E2, DNAH7, MRPS2, PTK2, HOOK3, POLM, ASPHD1, MIS12, RUFY1, WNT10A, TUBGCP5, KLF3, PLA2G3, PMVK, YWHAG, CDCA4, CBLN4, PIGW, RHOB, PELO, MIR708, NSFL1C, PFN1,
FASTKD4, EGR4, RPS19BP1, ARL6IP4, NUDT16L1, COQ4, DTX3, XPOT, TSACC, SELENOW, TOR1AIP1, HARS2, ZNF146, NUFIP2, DNAL4, JMJD6, TSC1, GBX2, NMT2, MBLAC2, ZCCHC14, SH2B3, CNN2, SLC30A9, GUF1,
TRMT11, ETFRF1, EXOSC8, PLAU, FAM216A, ZNF646, KIAA0319L, HNRNPDL, MPHOSPH8, ENO1, ZNF174, ZNF770, MAPK8IP3, NSRP1, WDR5, CFAP210, MPLKIP, CARTPT, POLDIP2, ANKRD9, GSTO1, EN1, ERLIN2, CAPRIN1, FAM120AOS,
MRPS6, DOCK9, TNS2, SPIRE2, PPP2R2D, CREB3, RBBP5, SSR3, TTK, CADPS, EIF4G1, CCDC47, SLC35E1, PLEKHA3, DISP2, PRRC2A, BRD7, ANP32A, TSLIG3A, CASP3, GNG5, ZNF512, NUBP1, DNAI7, FEM1C,
KRTAP4-8, MTNR1A, CTDP1, PEX2, ZBTB11, PPAT, PRKAR1A, NPM1, MUS81, DDIT4, TMEM70, CAMK1, BCL2L11, CENPT, CA5A, RRBP1, CDKN1B, COQ2, MTERF3, DNAJA3, TGOLN2, FOSL2, API5, ENC1, ARFRP1,
GHITM, NCK2, TMEM268, PITRM1, ARHGEF15, ZNF669, FAM219B, PRLHR, YIPF3, SLC35B3, NCOA7, WHRN, DDX42, R3HCC1, PPM1D, MED11, ATRX, CCSER1, TBC1D31, FARSB, TOP2A, TOMM40, HTR5A, GRPEL2, KIAA1191,
AMDHD2, FBH1, GALC, POLR1C, MIR130A, AKIRIN1, JMY, CCAR2, SRFBP1, DARS1, HOMER1, FBRSL1, RPS19, CDK4, MED30, SMIM13, PPM1G, ARL15, PEX5L, MIEF1, MUTYH, FADD, INSYN1, MBIP, SCARNA17,
GNAQ, ZDHHC7, ATP7A, MIR21, CDC42EP1, SYT6, RBL1, TCEANC2, NISCH, TAS1R1, SMAP2, DTL, ARID2, GADD45A, PTDSS1, MRPL18, KCTD11, SHISA5, ID3, RBM4B, RPS6KB1, PFN3, LNPK, SNHG5, USP24,
GDI2, TRIM35, NANP, CDCA2, TP53RK, SNORD87, ZC2HC1A, AOX1, UEVLD, BOP1, PRMT2IP, PUS3, SETX, BTBD9, PTTG1IP, MAPKBP1, RAB3GAP1, ABHD4, CCNB1, TSC22D2, WDR7, ZBTB48, ATAD3A, MYO10, STUM,
OLFM3, RAD9B, MEIS2, CHERP, SNORA16A, MIOS, PTPN13, BMAL1, MAPK8IP1, KHDC4, MAPK6, RASA3, PNPLA7, MAPK1, MDFIC, NFX1, EXOC3, CERS3, MRPS21, ALG8, CCDC15, CCDC127, PAXIP1, KCNK12, GDPGP1,
DNMT3A, LRRIQ3, RNF19A, SHB, RPE, SFXN3, HM13, C9orf40, MRPL49, GLS, ARHGAP21, ELAVL3, ETV5, DNM3OS, RNF138, EIF3C, ADAM15, ANKS1A, SEC23IP, ULK4, RPS13, SESN2, STOML1, THAP2, BBS10,
HNF1A, CLDN12, TRAPPC4, DOP1B, COL12A1, TTC4, PCDH19, NTN1, PEX10, HMCES, CALD1, NUP58, DIP2B, RPS4X, MAGI3, SANBR, XRRA1, NEFH, TIMM44, APPL2, NUPR2, TIPARP, ADRB2, CLTC, UBQLN1,
DERA, WDR74, PLEKHH3, FZD3, U2SURP, VPS26A, SPOP, TRHDE, CLASRP, CUTA, VAC14, ASTN1, OSTF1, GAS5, GABARAP, CEP104, PRDM5, UGGT2, PRPF40B, PGBD5, GATA2, ZDHHC13, DDX10, B2M, PTMA,
GMPPA, PPP1R3E, XKR7, GHSR, MAX, HMGCL, C8orf76, PUF60, CLIC3, TNFAIP2, CCDC88A, KIF9, RBM48, ZIC2, SLC71A1, SENP6, ZHX2, TMCO1, NEK1, USP46, CHRNA3, TIPIN, TP53I13, KLHL11, ELOVL5,
LIN28A, SF1, BCAR3, CCDC134, ARMC5, NGLY1, DUSP4, RPS8, CACNG3, COA6, OGFR, VTI1A, NPDC1, PXN, LRRC61, ACTL6B, SRSF3, FSTL5, PIP5K1C, MOB1B, RBM22, RPL19, UCN, SMARCA5, SMC3,
LRRC59, HNRNPA1, INPP5B, AURKAIP1, COASY, AVPI1, ZCCHC4, PDLIM5, RSBN1, PSAP, MMADHC, RAB28, EGFR, KIFBP, GULOP, SNX18, INPP4A, ITGA5, SNORD37, DHX30, MRPL40, RIOK2, WASHC4, VEGFA, CRCP,
ALAS1, PABPC1, TOMM6, MGAT5, CCSER2, LYRM7, ZMYND11, RAB11FIP3, CIRBP, NCOA5, THAP1, LIMS1, SLC39A9, NANOG, SNORA3A, ATP5MK, GHR, IRS2, ADH5, TMEM198, SEH1L, HSPA14, VCF1, SCAF4, PTPN23,
METAP1, TIGD3, CREG1, ODF2L, ITPKC, RBM14, KCTD13, ID2, CCDC137, RTN4, NDUFB2, MPV17L2, CRAMP1, SINHCAF, INTS13, GEN1, RPL22, LMO3, CHRAC1, CCDC43, PA2G4, JUN, FGD2, OAZ1, RANBP6,
TXN2, UBE2N, LEMD2, GRIA2, GSX1, P4HB, PRKDC, CPED1, GFI1, COX10, BGN, SNAPIN, RDH13, URGCP, FAM171B, VPS4A, SOCS5, FBXO11, GATM, DPP9, BPNT1, F3, ZSWIM4, RNU11, DDX46,
PCDH7, CATSPER2, CACNA1B, YEATS4, DRAM2, GADD45B, PNPO, SQLE, C17orf75, DNAJC2, TLN1, FBXL16, SF3B3, ACVR1, CEP63, ING3, BRCC3, TRIM25, RALY, PLPP3, MPZL1, HAGH, PRPF6, ARHGAP42, EEF1A1,
ZDHHC22, ATP2A2, LEMD1, RPS15A, CLYBL, SAC3D1, MUL1, PRKRA, NBEA, KIAA1328, TNS3, USP29, KCNH7, PIN1, SEMA6B, PPHLN1, MARS2, HMGB1, CEP78, EZH2, ACO1, KCNK2, IER2, BCLAF1, GALE,
P2RX4, MCM2, ZDHHC16, MBD6, GPRC5B, IRF2, SLC4A7, GTF3C6, MPDU1, CDH15, RNF126, EGR2, CENPO, CGGBP1, RPL36AL, HIVEP2, SCAND1, RHOA, HDAC11, SAPCD2, CIAO3, UBN1, ACAP3, RAD51, GALNT15,
TMX3, RGS17, MTSS1, FDXR, ZNF667, GLIPR2, PUSL1, MRPS22, MAP3K6, TMEM60, FOSL1, RPS9, DZIP1L, ZNF267, VGLL4, AJUBA, AGO2, GTF2B, SLC25A28, STK32C, LRP8, SNORD68, RCL1, USP37, RHBDD3,
RPL18A, PTBP1, PARK7, PSMD6, LGALS8, TRIM33, TLK2, HINT1, SLC33A1, RAB24, HPRT1, TRIP13, SSRP1, CEP128, SEL1L, BOLA1, LBH, UBQLN2, IFITM10, ADGRL3, ABI1, CRACR2A, LMNB2, LYSMD3, ANKLE2,
OXLD1, CCT7, HDHD2, MIRLET7I, CDK20, GMNN, POLR2M, SNHG10, UBE3A, LHX3, CPSF7, PGLS, TRDMT1, CEBPZ, SF3A3, TTLL11, PPP2R1A, SLCO5A1, RXYLT1, RPS6KA2, SERINC1, MOCOS, CACNB3, SLC17A5, OSER1,
FLNB, ZNF182, TMEM128, LRIG3, CDPF1, CDT1, TDP2, MRGPRE, LOC101928991, SMARCD3, ELOVL2, SELENOK, PSD, SNORA21, SLC30A5, TUBB3, ARID4A, MARCHF7, AFG3L2, HLA-E, CCT3, FLVCR1, CTDSPL2, BRPF1, PRPS2,
USP27X, TSSC4, TMEM198B, KRT86, MED4, CGAS, TMEM9, CKS2, GPD1L, DDIAS, CDK18, TMSB4X, FITM2, MALT1, SGPP1, SVOP, USP28, SUPT3H, RPSA, DCAF4, PPIA, NSUN3, CYP51A1, C6orf120, SIX6,
TMSB10, GNAI1, PTCD1, H1-2, UQCR10, NIPSNAP3B, TUBA1B, CHGB, SMAD3, PGF, DNAJC19, GJD2, NIT1, TRPC4AP, ATAD1, CEP350, RRP7A, ADSS2, PSMB3, NES, RRM2B, RPP40, OSGEP, FAF1, CARD10,
ETFB, ARRB2, RNF145, SETD2, GPR25, WDR75, ESCO1, TOB2, CIC, PPP3CB, RND1, RABIF, XKR4, SECISBP2, UBE2D1, HPCAL1, USP39, SCAF11, FBXO42, AZIN2, TENT4A, SPEN, IRF2BP2, SUGCT, MTBP,
POMC, ATP6V1G2, ERICH1, VMA21, IL17RA, RBPMS2, SIGMAR1, TMCC1, SMARCB1, NT5DC1, ANKRD37, PPFIA1, SNORD49B, MAPK8, MPHOSPH6, PUS10, BRAP, SKOR1, MCM4, RARS2, TMEM64, HNRNPH3, PACS2, CLCN2, UTS2,
PSMB5, CSRNP2, CPLX1, BIN1, SEPTIN2, FAR1, POFUT2, EEF1E1, TTYH2, YIF1A, HADH, BSDC1, NRXN1, SNORD49A, TESK2, PPID, MRPL13, IPMK, DBN1, JAM3, CBX1, ITGB7, MIR137, SLC25A4, UPF3A,
RFX4, PLA2R1, SUPT16H, FLCN, TRPM7, P2RX3, NDUFA6, ECI1, ENTR1, MTCL3, ARK2C, UBA52, NRSN1, MYO1A, ADAT1, ZNF326, CLDN25, IPO11, CHAC1, FASN, TMPRSS9, TOE1, NUCLEOLIN, HS3ST2, MED28,
ARL4C, PPP1R12A, RPS6KA5, TM9SF2, TFCP2, TOP1, ULK1, CLOCK, SKA3, ARK2N, GLT8D2, UPF1, WASL, SNORD43, HAUS2, RANBP1, SLC26A4, ITSN1, TLCD3A, UST, DNAJB6, MTCH1, RABL6, ZNF212, MESD,
GEMIN5, NUDT9, RTN3, MAIP1, CCT8, ATXN10, MLYCD, GGA2, RPUSD4, ELP6, OPA3, DNAAF9, ATOSA, ANAPC11, ACOT13, GDAP1L1, ELP1, CHST7, HNRNPA0, SLC38A2, CYCS, SAXO6, PIGG, RMI1, ALG10B,
SNX3, SIN3B, GRM1, SPART, KDM6A, ZBTB37, BLOC1S2, SLC9A2, TSPAN12, SPAG7, ATP23, CHST14, GOSR1, RASL11B, KCNT1, AQP11, PARS2, LNPEP, PDE8B, RNF141, ST7L, ATPAF2, RNF8, H2BC1, CMTR1,
SMYD5, MAP6, E2F8, SST, ZC3H7B, NDUFAB1, SSTR4, PDLIM4, ITFG1, E2F6, MKNK1, PCYOX1, BRD3, FHL3, SUN2, NRP1, TMEM119, OMG, LARP4B, DIPK2A, ACIN1, TXNDC11, TBC1D32, IDH3B, SNX17,
S100A13, TMEM258, PPP1R27, TUBE1, SIK1, MEGF10, GSK3B, TSR2, SLC35E2A, SPC25, CPEB2, IBA57, SETD4, PTP4A3, RUNX2, KIAA0586, ALDOA, QTGAL, RNF7, AQP5, SEPTIN10, CKAP4, NAA15, PHB2, FEM1A,
TMEM43, RRP1B, SH3PXD2B, SCN5A, ARL8B, NPTN, RPL11, DENND6A, CFL2, LYRM9, RPIA, CNGA3, ZBTB10, WNT9A, GTF3C3, NOP2, GLO1, RPL36A, WSB1, STX6, UTP3, GPX4, TPD52L2, ARSJ, ERBB2,
WDR77, RPL14, PHAF1, SRRM1, GTF2IRD2, NABP1, DLL1, PVT1, DMAP1, NAA16, TGS1, EHD1, RGL2, ZNF622, SPRY4, SPRYD7, PEX1, ANK1, ANKIB1, TPM2, PHC1, H4C14, RABL3, SEC61A2, SLC9A9,
CEP20, CSNK1A1, PLAAT3, TOR1AIP2, MTA2, POLR1HASP, SOCS1, CDKL3, SLC9A1, GJA10, CLCN4, TENT2, DNAJB9, MMD, EMC8, ZNF598, HEATR6, DET1, CFLAR, PRELID3B, TPRG1L, MAVS, SMAD4, TXNDC12, VTN,
BRINP3, PPP3CC, CCDC59, FAM229B, UGCG, MANF, MLEC, STT3B, RND3, PRKAB1, P2RY14, TNFAIP1, DDX6, EPRS1, DDX39A, ARL5B, WRNIP1, RIMBP3, AP4E1, PTPN1, MOB2, DMTF1, NIT2, SNW1, MRPS25,
TRNAU1AP, MRPS18A, BAIAP2L2, UTP14C, IAH1, SMPD3, AFAP1, GPATCH1, METTL9, KIDINS220, HSPG2, TSNAXIP1, TAF3, RIMOC1, FGGY, PCCB, NDUFB8, MRPL57, ABCC4, SS18L1, CDC25B, HPCA, LYPLAL1, SNORA24, SERBP1,
BRD9, UBE2D2, PNPLA6, CEP15, CHTF18, ARHGAP10, MRPS24, TBC1D22A, NACC1, IDH3G, COL11A1, EIF2AK1, RSL24D1, RACK1, ATF5, ATP6V1G1, HES1, EFNB2, TOP3B, WDR70, PTPMT1, NOL10, MACIR, NDUFC2, TRIP12,
DNAJC9, HDAC2, SH3BP5L, UNC5B, SIAH2, PMEPA1, UQCC3, GALR3, MTF2, SETD1A, ACTL6A, PRUNE2, XRN1, RNPEPL1, GDF15, MRPS16, BCAT1, SAMTOR, AHCYL2, MYLIP, ALMS1, STARD6, CRYZL1, SP8, MRPS14,
SC5D, CYB5D2, TGFB2, APOLD1, TUBA1A, HERC2, FUT8, MGME1, PRDX3, SRRM4, CEBPG, PTPRN, WARS2, ACTN4, ZDHHC5, CDNF, CPPED1, ENO3, USF1, NPPB, EMG1, TTC19, CTTN, CACNB1, ZDHHC6,
TIMM9, SDHAF4, VDR, PPP1R15B, NAB2, RAB3GAP2, ENOX1, MAP2K2, EPC1, CASKIN2, HOXC12, DNER, TFAP4, PRKAA1, TMEM68, NAV1, INO80C, MBD2, PFKFB3, ZFAT, ACAT2, AKT1S1, MEIS1, FBXW9, POU4F3,
PEA15, ERCC5, ZNF341, MINDY3, TRAPPC8, MLF2, ADGRE5, KCNF1, SH3BGRL2, TOLLIP, PPP1R7, KAT6A, ATP6V0D1, IWS1, XPO6, MOB4, TMEM250, PSMD4, VARS1, LHFPL4, NFKBIL1, DTYMK, DTD1, FOXF2, CADM4,
MED21, RNPC3, XPNPEP3, LRP3, LEF1, UAP1L1, RAC1, SRP68, PLAG1, ACSL1, DYRK1A, INTS7, ZFAND5, RAP1GDS1, ARHGEF17, TSTD2, LLGL1, METTL23, KDM5B, PACSIN2, RABEP1, MAD1L1, TLR9, RPL4, RPL26,
MAP1S, HSCB, PPP4R4, SENP2, GALR1, RTN2, TIMM29, PTPRS, TFDP1, SLC16A1, NAA25, MIR212, LRRC57, ACD, ATXN7, CMTM6, IRX2, ZFP28, USP15, KLHL25, RNF34, STXBP5L, TAB1, PKM, CNTNAP5,
ITPRIPL2, ASCL4, STRAP, TWF1, ATF3, RAB33B, AKAP8, QKI, SLC22A13, JADE2, FAM149B1, KMT2E, PEDS1, NUP54, MRPL58, SLC25A40, ZNF106, COL5A2, TBCB, BTF3L4, SWAP70, NIBAN2, PANX2, ACTR8, COX19,
CPSF1, TCF25, DFFA, MRS2, RNF20, CDC20, FGF12, MARCHF6, KIF21A, TSSK2, FAM135A, UBE2W, BIRC5, MORC2, CTNNB1, DTD2, ATOX1, PLOD3, DPH7, KLHL17, OSGIN2, COX18, TMEM238, NKAPD1, TIPE1,
CNTNAP2, SLC7A6OS, TMX4, NPNT, STK10, NDUFA13, PPP2R2A, ATG2A, TMEM167A, CCDC107, MCAT, GCSH, NKIRAS1, BRMS1L, CRNKL1, B4GALT3, PNRC1, CLK4, NIPBL, CORO1C, YWHAE, PPP2R5E, MRPL41, SLAIN2, RBFOX2,
MOXD1, ST3GAL1, KLHL24, SMG5, RPAP1, HNRNPD, TSHZ1, MIPEP, ZFP36, PELI1, ABTB1, CEBPA, HGS, TNR, PPP3R1, TMEM123, MTFMT, DCLK1, UBAP1, TKT, ASAP3, MIR132, COG8, PSMB2, PIGV,
ACVR2A, NUP62, PPIF, TXNL1, SNORD52, AHCTF1, OSBPL8, CEP57, MGA, TMEM116, COQ10B, SNHG12, CDC40, BRCA2, PAX4, ZIC1, PCSK1, MYDGF, LMCD1, BIRC2, TMEM240, C1orf50, CLHC1, NWD1, NXN,
PDIK1L, VWA8, PVR, MFAP1, TNFSF9, ATP6V0A1, UNC79, EED, EML3, ABHD15, ACTG1, SLC8A2, NUP98, ORC3, DDX27, USP21, HYOU1, ABCE1, ZC3H12C, AP4S1, RPL41, ZC3H7A, RPUSD2, USP3, SURF2,
HSPA5, BMS1, ATXN2L, JUP, MORN4, RPL7A, MTIF2, MFSD1, INSIG1, PMM2, HSPA4, CTXN1, C14orf119, LRRC20, SLC6A15, TAF12, MYG1, DBF4, DGCR2, RBM15B, DOHH, TTC16, NUDT18, APLP2, GOLGA2,
GGPS1, PIK3R2, USP12, SLC39A7, RIC3, APC, FLNA, WIPI2, PEG3, BLTP1, VPS37A, PAFAH1B1, PTCD2, PRMT6, PDCD2L, XXYLT1, NRDC, BAZ1B, CALM2, HCN2, VAMP3, SMOX, NDUFA10, PSIP1, TIGAR,
TRAK2, COL1A2, NLRP6, ARID4B, NDE1, ZC3H10, MYBPC3, GORASP2, SNRNP70, HRH3, TMEM79, WDR53, SUFU, UBE2K, FRMD6, TSFM, DNAJB12, ZFAND3, TESC, AP2A2, EPG5, CUL3, RBM27, RELL2, YTHDF2,
KLF2, PSMB4, SNX13, PRDX2, BRD1, GXYLT1, ATPSCKMT, POLR2A, SDE2, GOLGA3, LCORL, FZD1, ABRAXAS1, LAS1L, B3GNT2, ZNF318, YTHDF3, CHAT, RPL32, CEP83, RPLP2, GFPT1, FHL2, NCAM1, SNRPC,
PIK3R1, SLC52A2, SNU13, CDC42EP3, MTCP1, HARS1, SLBP, CHAF1A, FADS6, TCP1, SPAG5, ANAPC5, LURAP1L, IRX5, E2F3, RHBDF1, PMPCA, CYP20A1, TMED7, PSMB1, ORC5, FBXL7, CCNE2, PRADC1, BICDL1,
CNBD2, LYAR, SACK1D, RTBDN, TAP1, VMAC, CYTH3, CALR, TIMM21, DCP1B, SH3BP5, VAMP2, CAT, WBP11, ETF1, USP36, DDAH1, CARD19, GTPBP10, PPP3CA, INSR, WDR37, RPL18, MCU, KLF6,
NAA30, USP5, SLC41A2, FKBP5, ARID5A, ZFYVE21, NDUFA5, CLPTM1L, MCRIP1, PHKA1, GPER1, LIN9, TRIM24, EBF1, NME3, TAF13, CCT4, MIR191, INTS14, POLR1H, ARL14EP, UNC80, NMS, ANKRD34C, SUCO,
MFN1, RPL3, ZMYND19, PTBP2, GSTM1, SOD1, H3-3A, RBM20, LAYN, TXNDC15, HHATL, PLCD4, NUDT4, ALKBH5, ZDHHC20, TSPAN14, BAX, ZEB1, DNAJC14, HERC4, UQCC2, COA7, NEGR1, KHDRBS3, PLEKHJ1,
EPB41L1, BTBD2, SDC4, PLBD2, VIM, MBTD1, PCDHAC1, LRRC41, GTF2E1, TRIM41, GLG1, SRP19, ALG11, BTBD10, C15orf40, ETS2, EP300, ALK, SQSTM1, TFDP2, HP1BP3, PIH1D1, MICAL2, TUBD1, AK2,
USP18, GTF2A1, TUBB6, ZNF827, SKIL, ARRDC2, DDX21, NUP133, POFUT1, VPS9D1, CAPNS1, DYNC1LI1, SART1, GNS, POGLUT2, SNORA61, DCAF1, SRSF2, NDUFV1, CDCA7, CLK3, NDUFS3, GMEB2, HCRT, KIF1B,
NPR3, PPP4R2, CHCHD4, PHTF2, ATXN7L2, FLII, FAM120A, CDKN3, PDLIM1, CNN3, RAN, KCNB1, POR, SLC61A1, PLSCR3, RPS28, COMMD5, ANLN, PSMG3, IMPA2, SPRY1, DNAJC30, CHCHD6, ABHD16A, SCO1,
SYT4, MMAB, C1QBP, RPS6, TNK2, VTA1, POLR3D, PDIA3, SLC66A1, IL11, CCL2, GOLPH3, FKBP3, SDHA, CCDC66, ERCC6L2, PSCA, PHYKPL, DDX5, WTAP, TMEM214, DPH6, BPI, KIAA0930, TP53BP2,
STAC2, MKRN2, SLC35E4, TNRC6C, SEPHS2, COMMD2, FUBP1, NEMF, CAAP1, RAB21, RMP64, LDLRAD3, RDH10, DNAJC3, PAQR9, TMEM145, PSMB8, METTL1, EIF4A1, DDX50, TRIB1, NTMT1, GK5, CFDP1, H3-3B,
SCARNA13, IP6K2, HNRNPH1, GLRA4, STYXL1, HCN3, SYT14, RPS15, ZWINT, TMEM115, TSHZ3, SNORD45C, AMACR, B3GNT9, ATP11C, NCBP1, ERLIN1, MITD1, ROM1, JPH2, BHLHE40, RNF4, TBCA, WDR82, GABRG2,
ELP2, WDR81, MARCHF11, KAZALD1, IGHMBP2, RALGAPB, SEC14L5, ANKRD49, SORBS1, DNAJC27, C5orf15, MRPS28, CBX3, UBE2T, NEUROD4, NAPB, ACSL3, TBK1, BRD4, MADD, RBBP6, USP8, TM2D1, CIMAP2, NUAK1,
B4GALNT3, SPTLC1, BLCAP, RCBTB1, DPM1, CCDC57, PLXNA3, KLF10, DIS3L, GET4, ROMO1, FIMP1, MAPK11, DGAT1, TPX2, DDX1, MEX3D, DSCR8, RPN1, NOP58, DDX56, NT5M, TMEM131L, NUP35, ESPL1,
LOC100505767, ZNF266, PIK3IP1, SCFD1, IFT20, TBC1D15, MRPL47, SLC12A7, LRRK2, LINGO4, H1-10, METTL16, DLX3, LAMTOR1, POLR1A, TSLIG3B, C12orf60, HNRNPUL2, LETMD1, XPNPEP1, AHI1, HTRA2, CLVS1, HDHD5, CPNE9,
RRAGD, GRIA1, S100A1, TRIM39, CNTROB, IQGAP1, BAIAP2, CFL1, ORC6, CTNNA2, KIN, DHRS11, RPTOR, PNRC2, HSD17B10, SOAT1, NDST2, GCFC2, CHRND, MBD3, LACC1, NFAM1, SPCS2, NUP214, MRPL42,
MRE11, GTF2H1, RNASEH1, IQSEC3, FMNL3, RBM5, MICU2, TPM1, TMEM38A, OXA1L, LSM10, FKBP4, SMC2, RASL11A, ADCY1, EIF2A, JCAD, PAIP1, MCUR1, KLF7, INTS6, ACLY, UQCRH, IREB2, ALDH1L2,
STAM2, GNPNAT1, GBE1, NUP88, TAB2, SCX, ETS1, IK, RANBP2, ZNF800, SUMO1, RAP2A, NDUFB5, ATG4B, SHARPIN, CMTR2, PSMD12, AMD1P2, CD55, ZBTB2, MFSD12, TARBP1, DRC3, SLC25A36, EIF4E2,
TELO2, PRPF38A, SMTNL2, THRAP3, MALL, CYSTM1, PNP, PGAM1, GPT, RANBP3, HTR1A, DLEU2, POLR1B, TESK1, NAPEPLD, TARS2, TMEM127, CYP39A1, COPZ1, TRA2B, TLCD1, UQCRFS1, TOX4, RHOU, SSBP2,
SELENOI, ZNF398, HMGXB3, TRPC7, POU4F2, UTP20, HNRNPK, DRG2, PCBP2, PLCXD1, NUMBL, CCDC6, NFIL3, SYNE4, NCAPG, ALYREF, ESYT1, SUMF1, RAMAC, KANSL2, MRI1, CEP85, DPP7, LSM2, LIN7C,
SH3BP2, ATP6V1B1, RNF146, BBS12, PSME3IP1, PRDM12, SRGAP3, CALB1, N4BP2, ILK, CSRP1, CKB, CPM, CCDC78, ST8SIA4, CHPF, KBTBD4, MPG, NATD1, KMT2C, AP1B1, MAN1A1, DYNC2I2, MRM3, P3H4,
ZFP64, SNORD33, PHKB, INAFM1, GFM1, PTPRVP, SUSD4, XPC, STX12, AGK, ZFYVE16, MIR323A, PIK3R3, TXLNA, FARSA, MPND, FBXO34, SLMAP, ZNF397, VOPP1, PTPN12, ZNF746, RCE1, STAG1, PLEKHA2,
MTSS2, OTUD4, TBC1D24, PTPRO, CUL4A, PPFIA4, HDAC3, ARL6IP5, FYN, GMPR2, MOCS3, USP31, GLRX3, UBALD1, METTL18, TERF2, PPARGC1B, SLC29A2, TTC7A, RIC1, RPLP0, DDHD1, UROS, ELOA, TLNRD1,
HIPK1, SNHG6, XRN2, PEX16, MRPS17, PSMG2, TM2D3, USP25, SH3GL1, GABPB2, PLEKHM3, CCDC166, ADAM10, AP2M1, KCTD9, CCNF, CLCF1, FBLN1, RNF111, ATP5PF, BNIP3L, NDUFV3, MAP3K2, CRADD, NOTCH1,
RRAGA, SEPTIN11, MAPKAPK5, NUDC, BMPR2, PAN3, TMEM184B, GAS1, IRS1, PCNA, CLCN5, PTPN11, ZBTB49, BPHL, MYBL1, HAGHL, EIF2B1, AJM1, MALAT1, C15orf61, TFG, MAP2K7, SH3GLB1, KLHL23, SPHK2,
PARM1, EIF4G2, GTF3C1, KLHDC4, SLC22A17, QSER1, CREBBP, RRP8, MIGA2, CHRNB2, PIERCE2, TRIM47, DEPDC7, EBF3, UBE2C, DNAJC25, PNPT1, KRIT1, FAM89B, CBARP, ARL4D, COL4A2, COQ3, TRMT112, TBP,
MSL2, DGKE, IKBKG, MTRFR, USP7, MATN1, PEBP1, GIT1, NSUN6, BAHCC1, RPS27L, PHOSPHO2, CLCC1, PSMB10, CLIC1, ISCU, KIAA0513, ASCL5, ASIC2, TRPM3, PSMD13, LEO1, ASB15, LTB4R2, GRM2,
NMT1, LRP11, ABHD2, ID1, TBC1D1, ANKRD16, SPSB4, ZNF3, TMTC4, CALCRL, UBTF, NDUFS4, EIF4H, SHOC2, ANO6, HJV, USPL1, RAB5IF, COMMD3, STK17B, TNRC18, RPL37A, GPC1, MATCAP1, RAD23B,
DHX16, SMNDC1, CANX, TULP4, RAB37, LMNB1, UBR5, HDIP1, MSMO1, DNAJC11, BBIP1, MRPL12, TRIP10, CCNT2, PYCR3, BYSL, CCER2, YIF1B, DPY19L4, SMG7, ATP2A3, WNK1, APPBP2, HPS5, MTUS1,
FOXJ3, HSF2BP, OGDH, SAAL1, CNNM3, SGPP2, AASDHPPT, KLF14, XPO4, PDE4A, SNX4, RFLNB, SGMS1, DNAJB4, GUCY2EP, RNF135, CAPN7, NPC2, SNORA68, SNHG3, PCGF6, UGGT1, MOGS, FOCAD, CXCR4,
RPL35, ARIH1, MACO1, SLC31A2, SNX7, EIF5, PARPBP, ATIC, QPCTL, NARF, CFD, GNL2, POLD3, PURB, TMEM131, CARHSP1, POLD4, CNOT9, CALM1, TRAF7, GATAD2A, RMRP, DNAJC8, KPNB1, PHF7,
SATB2, TSEN2, RBAK, DEF8, USP38, DR1, TAF5L, CAPRIN2, SERPIND1, FAM222B, FOXO3, ZC3H18, CPSF6, JRK, ETNK1, YLPM1, SMO, RIPOR1, ATP13A1, PUM2, SNAI1, ARFGEF1, KCNQ1OT1, HIF1A, ZNHIT2,
OSMR, PGP, ZC3HAV1, PRDX1, INCA1, DOT1L, ZCCHC8, BTG1, AKAP13, CEP76, AHNAK, RIOX2, RPL31, SETD5, TAGLN2, PMF1, MCTS2, NQO2, MRPL44, BPNT2, RAD1, BARHL1, HES2, H2AC14, SNORA47,
ARHGAP31, MAPRE3, ZNF280D, MAK16, PPP1R8, MRPL15, SPTAN1, TRMU, NFIX, PBX3, SUSD6, PBX4, ZNF207, SERPINB6
